Organism: Homo sapiens
Source: miEAA, NPInter mature

microRNAs (188):
hsa-miR-3074-3p, hsa-miR-487a-3p, hsa-miR-509-3p, hsa-miR-1258, hsa-miR-548l, hsa-miR-1286, hsa-miR-3182, hsa-miR-624-3p, hsa-miR-593-3p, hsa-miR-2115-3p, hsa-miR-573, hsa-miR-3129-5p, hsa-miR-497-3p, hsa-miR-381-3p, hsa-miR-3180-3p, hsa-miR-300, hsa-miR-603, hsa-miR-548d-3p, hsa-miR-1972, hsa-miR-199a-3p, hsa-miR-2053, hsa-miR-4315, hsa-miR-1271-5p, hsa-miR-492, hsa-miR-575,
hsa-miR-323b-3p, hsa-miR-374a-3p, hsa-miR-770-5p, hsa-miR-409-3p, hsa-miR-548a-5p, hsa-miR-4325, hsa-miR-3148, hsa-miR-504-5p, hsa-miR-563, hsa-miR-488-3p, hsa-miR-424-3p, hsa-miR-485-3p, hsa-miR-323a-3p, hsa-miR-1284, hsa-miR-425-3p, hsa-miR-519d-3p, hsa-miR-515-3p, hsa-miR-3132, hsa-miR-3159, hsa-miR-200b-3p, hsa-miR-524-3p, hsa-miR-3133, hsa-miR-1255a, hsa-miR-154-3p, hsa-miR-520d-3p,
hsa-miR-661, hsa-miR-144-3p, hsa-miR-494-3p, hsa-miR-513b-5p, hsa-miR-2054, hsa-miR-15a-3p, hsa-miR-1304-5p, hsa-miR-940, hsa-miR-4275, hsa-miR-526b-3p, hsa-miR-379-3p, hsa-miR-5590-3p, hsa-miR-32-3p, hsa-miR-635, hsa-miR-146b-5p, hsa-miR-508-3p, hsa-miR-9-3p, hsa-miR-548w, hsa-miR-1185-5p, hsa-miR-654-3p, hsa-miR-3065-3p, hsa-miR-1244, hsa-miR-93-3p, hsa-miR-101-3p, hsa-miR-190b-5p,
hsa-miR-3164, hsa-miR-362-3p, hsa-miR-383-5p, hsa-miR-944, hsa-miR-27a-3p, hsa-miR-3143, hsa-miR-455-3p, hsa-miR-548c-3p, hsa-miR-617, hsa-miR-548x-3p, hsa-miR-1265, hsa-miR-592, hsa-miR-380-3p, hsa-miR-590-3p, hsa-miR-577, hsa-miR-542-3p, hsa-miR-16-1-3p, hsa-miR-628-3p, hsa-miR-541-3p, hsa-miR-762, hsa-miR-191-3p, hsa-miR-1224-3p, hsa-miR-1207-3p, hsa-miR-559, hsa-miR-135a-5p,
hsa-miR-548k, hsa-miR-636, hsa-miR-548h-5p, hsa-miR-605-5p, hsa-miR-103a-2-5p, hsa-miR-15b-3p, hsa-miR-3187-3p, hsa-miR-361-3p, hsa-miR-548j-5p, hsa-miR-4256, hsa-miR-1248, hsa-miR-194-5p, hsa-miR-466, hsa-miR-548g-3p, hsa-miR-1306-3p, hsa-miR-1237-3p, hsa-miR-4259, hsa-miR-2278, hsa-miR-1911-3p, hsa-miR-607, hsa-miR-4267, hsa-miR-129-2-3p, hsa-miR-3185, hsa-miR-302c-3p, hsa-miR-548n,
hsa-miR-655-3p, hsa-miR-1255b-5p, hsa-miR-140-3p, hsa-miR-96-3p, hsa-miR-548i, hsa-miR-138-2-3p, hsa-miR-545-3p, hsa-miR-1197, hsa-miR-29b-2-5p, hsa-miR-495-3p, hsa-miR-218-1-3p, hsa-miR-651-5p, hsa-miR-133a-3p, hsa-miR-802, hsa-miR-452-3p, hsa-miR-3200-3p, hsa-miR-587, hsa-miR-3120-3p, hsa-miR-124-3p, hsa-miR-340-3p, hsa-miR-3119, hsa-miR-128-3p, hsa-miR-339-3p, hsa-miR-1301-3p, hsa-miR-200c-3p,
hsa-miR-935, hsa-miR-548f-3p, hsa-miR-483-3p, hsa-miR-376a-3p, hsa-miR-221-3p, hsa-miR-320c, hsa-miR-1283, hsa-miR-449c-3p, hsa-miR-608, hsa-miR-548b-3p, hsa-miR-548m, hsa-miR-621, hsa-miR-199b-3p, hsa-miR-597-5p, hsa-miR-183-3p, hsa-miR-148b-3p, hsa-miR-532-3p, hsa-miR-1276, hsa-miR-562, hsa-miR-553, hsa-miR-548e-3p, hsa-miR-429, hsa-miR-582-3p, hsa-miR-548a-3p, hsa-miR-34b-3p,
hsa-miR-376b-3p, hsa-miR-29a-3p, hsa-miR-363-3p, hsa-miR-4327, hsa-miR-133b, hsa-miR-3158-3p, hsa-miR-1279, hsa-miR-135b-3p, hsa-miR-345-5p, hsa-miR-31-3p, hsa-miR-548t-5p, hsa-miR-142-3p, hsa-miR-27b-3p

microRNA set: RHOA
